Transcription factor: Ncapd3 (non-SMC condensin II complex, subunit D3)
Species: Mus musculus
Database: TransmiR v3, ChIP-seq

Level 1: binding at a predicted promoter (50):
mmu-mir-101c, mmu-mir-103-1, mmu-mir-107, mmu-mir-12188, mmu-mir-12191, mmu-mir-1231, mmu-mir-138-2, mmu-mir-146b, mmu-mir-1942, mmu-mir-1945, mmu-mir-1970b, mmu-mir-1982, mmu-mir-21a, mmu-mir-23a, mmu-mir-24-2, mmu-mir-26b, mmu-mir-27a, mmu-mir-3076, mmu-mir-3084-2, mmu-mir-3086, mmu-mir-32, mmu-mir-339, mmu-mir-497b, mmu-mir-5100, mmu-mir-5106,
mmu-mir-5113, mmu-mir-5119, mmu-mir-5125, mmu-mir-5615-1, mmu-mir-6236, mmu-mir-6920, mmu-mir-6926, mmu-mir-6930, mmu-mir-6939, mmu-mir-6975, mmu-mir-7030, mmu-mir-7031, mmu-mir-7038, mmu-mir-7060, mmu-mir-7071, mmu-mir-7073, mmu-mir-7087, mmu-mir-7226, mmu-mir-7227, mmu-mir-7655, mmu-mir-7666, mmu-mir-7675, mmu-mir-7688, mmu-mir-8094, mmu-mir-8114

Level 2: binding at a promoter supported by high-throughput data (82):
mmu-let-7a-1 mmu-let-7d mmu-let-7f-1 mmu-let-7f-2 mmu-let-7g mmu-mir-101b mmu-mir-106b mmu-mir-1249 mmu-mir-128-1 mmu-mir-15b mmu-mir-16-2 mmu-mir-1938 mmu-mir-1957a mmu-mir-1958 mmu-mir-1960 mmu-mir-1964 mmu-mir-1966 mmu-mir-25 mmu-mir-3062 mmu-mir-3064 mmu-mir-3066 mmu-mir-3077 mmu-mir-3092 mmu-mir-3094 mmu-mir-3097
mmu-mir-30c-1 mmu-mir-30e mmu-mir-3101 mmu-mir-3113 mmu-mir-320 mmu-mir-3535 mmu-mir-3569 mmu-mir-3572 mmu-mir-3620 mmu-mir-5098 mmu-mir-5122 mmu-mir-5123 mmu-mir-5133 mmu-mir-6540 mmu-mir-664 mmu-mir-6898 mmu-mir-6899 mmu-mir-6913 mmu-mir-6921 mmu-mir-6922 mmu-mir-6945 mmu-mir-6946 mmu-mir-6952 mmu-mir-6955 mmu-mir-6960
mmu-mir-6970 mmu-mir-6971 mmu-mir-6986 mmu-mir-6997 mmu-mir-7006 mmu-mir-702 mmu-mir-7034 mmu-mir-7036a mmu-mir-7046 mmu-mir-7052 mmu-mir-706 mmu-mir-7063 mmu-mir-7065 mmu-mir-7069 mmu-mir-7081 mmu-mir-7082 mmu-mir-709 mmu-mir-7090 mmu-mir-7115 mmu-mir-7116 mmu-mir-719 mmu-mir-7237 mmu-mir-7650 mmu-mir-7665 mmu-mir-7669
mmu-mir-7674 mmu-mir-7a-1 mmu-mir-872 mmu-mir-873a mmu-mir-876 mmu-mir-93 mmu-mir-98
